Vip+ GABAergic Neuron 4 CL0000617
Homo sapiens, Enrichr library Azimuth Cell Types 2021

Set type: marker genes of a cell type
Resource: https://azimuth.hubmapconsortium.org/

Genes (10):
- ADGRL3 (adhesion G protein-coupled receptor L3)
- CALB2 (calbindin 2)
- CSGALNACT1 (chondroitin sulfate N-acetylgalactosaminyltransferase 1)
- KCNC2 (potassium voltage-gated channel subfamily C member 2)
- LINC01497 (long independently transcribed non-coding RNA 1497)
- PCDH18 (protocadherin 18)
- PENK (proenkephalin)
- PEX5L (peroxisomal biogenesis factor 5 like)
- PTGFR (prostaglandin F receptor)
- VIP (vasoactive intestinal peptide)
